GO term: nuclear mRNA surveillance of mRNA 3'-end processing
Species: Canis lupus familiaris
Database: Gene Ontology annotations
Description: The set of processes involved in identifying and degrading mRNAs with incorrectly formed 3'-ends within the nucleus.
Identifier: GO:0071031
Synonyms: nuclear mRNA catabolic process of mRNA with aberrant 3'-ends; nuclear mRNA quality control of mRNAs with aberrant 3'-ends
Parent terms: is a nuclear mRNA surveillance
Aspect: biological process
Evidence codes: IBA biological aspect of ancestor; IEA electronic annotation

Genes annotated directly (2):
- DIS3 (DIS3 homolog, exosome endoribonuclease and 3'-5' exoribonuclease): involved in, IBA; IEA
- ZCCHC7 (zinc finger CCHC-type containing 7): involved in, IBA; IEA
